Organism: Candida parapsilosis CDC317
Source: Gene Ontology annotations
Aspect: biological process
Evidence codes: IEA electronic annotation

Genes annotated directly (1):
- IPL1 (aurora kinase): acts upstream of or within, IEA

GO term: regulation of spindle attachment to meiosis I kinetochore
Any process that modulates the frequency, rate or extent of attachment of spindle microtubules to kinetochore involved in homologous chromosome segregation.
Identifier: GO:1904967
Synonyms: regulation of attachment of spindle microtubules to kinetochore involved in homologous chromosome segregation; regulation of attachment of spindle microtubules to kinetochore involved in meiosis I; regulation of monopolar attachment; regulation of sister kinetochore mono-orientation
Parent terms: is a regulation of attachment of spindle microtubules to kinetochore; is a repair of kinetochore microtubule attachment defect; is a meiotic cell cycle process; is a regulation of reproductive process; part of meiotic metaphase I homologous chromosome alignment
Regulates: regulates spindle attachment to meiosis I kinetochore
